Gene list: cleavage
Species: Homo sapiens
Database: Harmonizome dataset GeneRIF Biological Term Annotations
Set type: biological term
Association: gene-biological term associations from literature-supported statements describing functions of genes
Measurement: association by literature curation

Genes (862):
AADAT, ABCB1, ACAN, ACBD3, ACE, ACE2, ACIN1, ACOT11, ADAM10, ADAM12, ADAM15, ADAM17, ADAM28, ADAM8, ADAM9, ADAMTS1, ADAMTS10, ADAMTS13, ADAMTS2, ADAMTS4, ADAMTS5, ADGRE2, ADGRG1, ADIPOQ, ADRB1,
AGAP2, AGER, AGO2, AGO3, AGT, AICDA, AIFM1, AIFM3, AIMP1, AKT1, ALKBH1, AMH, AMT, ANGPT1, ANGPT2, ANGPTL3, ANGPTL4, ANXA1, ANXA2, APAF1, APBB1, APC, APEX1, APH1A, APLP1,
APLP2, APOA1, APOB, APOE, APP, AR, AREG, ARF6, ARHGAP35, ARHGDIB, ATF6, ATG4D, ATG5, ATM, ATP7A, ATP7B, ATR, ATXN1, ATXN3, AURKB, AVPR2, B2M, BACE1, BACE2, BAD,
BAG3, BAG6, BAK1, BAX, BCAN, BCAP31, BCL10, BCL2, BCL2A1, BCL2L1, BCL2L11, BCO1, BCO2, BECN1, BID, BIRC3, BIRC5, BIRC7, BLM, BLMH, BMI1, BMP1, BMP2, BNIP2, BOK,
BRCA1, BRCA2, BSG, BYSL, C1QTNF12, C1R, C1RL, C1S, C2, C3, C4A, C5, C5AR1, CAMP, CAPN1, CAPN2, CARD11, CASP1, CASP10, CASP14, CASP2, CASP3, CASP4, CASP5, CASP6,
CASP7, CASP8, CASP9, CASR, CBS, CC2D1A, CCNB1, CCNE1, CD34, CD38, CD4, CD40LG, CD44, CD46, CD59, CDC25A, CDC6, CDC73, CDH1, CDH2, CDH3, CDH5, CDK5, CDK5R1, CDK5R2,
CDK5RAP3, CDKN1A, CDKN1B, CDKN2A, CDR1, CEACAM1, CFH, CFI, CFLAR, CFTR, CHEK1, CHEK2, CHRNA3, CHRNA7, CHUK, CLEC3A, CLP1, CLSPN, CLTC, CLTRN, CMA1, CNMD, COL17A1, COL1A1, COL1A2,
COL2A1, COL3A1, COL4A4, CORIN, CORT, CPB2, CPEB3, CPM, CPSF3, CPSF4, CPSF6, CR1, CREB3L4, CRYGS, CSK, CSNK2A1, CST3, CSTF2, CTNNB1, CTSD, CTSG, CTSH, CTSK, CTSL, CTSS,
CTSZ, CTTN, CUX1, CX3CL1, CXCL1, CXCL10, CXCL11, CXCL12, CXCR1, CXCR2, CYCS, CYLD, CYP11A1, CYP19A1, CYP24A1, DAG1, DBNL, DCN, DDR1, DEFA1, DFFA, DFFB, DGCR8, DICER1, DNA2,
DNASE1, DPP4, DPP8, DPPA3, DROSHA, DSG1, DSG2, DSPP, DUSP6, DYSF, E2F1, ECT2, EDEM1, EDN1, EDNRB, EEF2, EFNB2, EGF, EGFR, EIF2A, EIF2AK2, EIF2AK3, EIF4E, EIF4G1, EIF4G2,
EIF5B, ELANE, ELAVL1, EME1, EME2, ENGASE, ENTPD4, EPB41, EPCAM, EPHB2, ERAP1, ERBB2, ERBB4, ERN1, ERP29, ESPL1, ESR1, EXO1, EXOSC10, F10, F12, F13A1, F2, F2R, F2RL1,
F2RL3, F3, F5, F7, F8, F9, FADD, FANCC, FAP, FAS, FASLG, FBLN5, FCER2, FCN3, FEN1, FERMT3, FGA, FGB, FGF23, FHOD1, FIS1, FKBP8, FLNA, FLT1, FN1,
FOLH1, FOXL2, FOXO3, FUBP1, FURIN, FXN, FZD7, GABARAPL1, GBP1, GCSH, GFAP, GHR, GHRL, GLI3, GLP1R, GLRX3, GLUD1, GLUD2, GNRH1, GOLGA3, GOLM1, GORASP1, GP1BA, GP6, GPC1,
GPLD1, GPT, GRIA3, GRIN1, GRM3, GRN, GSK3A, GSK3B, GSN, GSPT1, GSPT2, GTF2A1, GTF2F2P1, GZMA, GZMB, GZMH, GZMM, H2AJ, H2AX, HABP2, HACL1, HAMP, HAVCR1, HAX1, HBA1,
HBB, HBEGF, HCFC1, HCLS1, HDAC3, HDAC6, HEPACAM, HFE, HGSNAT, HIGD1A, HJV, HLA-DRB1, HLA-DRB3, HLA-G, HMGB1, HMGCL, HMOX1, HNRNPA1, HNRNPD, HNRNPF, HP, HPSE, HPX, HRAS, HRG,
HSD3B1, HSP90AA1, HSP90AB1, HSPB8, HTN3, HTRA1, HTRA2, HTT, IBTK, ICAM1, IFIH1, IFNB1, IFNG, IGF1R, IGF2R, IGFBP1, IGFBP3, IGFBP4, IGFBP5, IGFBP7, IGHA1, IKBKB, IKBKG, IL10, IL15,
IL1A, IL1B, IL1R1, IL1R2, IL21R, IL33, IL6, IL6R, INHBA, INSR, IRAK2, IRF3, IRS1, ITCH, ITGA2B, ITGA5, ITGA6, ITGA7, ITGAL, ITGAM, ITGAV, ITGB1, ITGB2, ITGB3, ITGB4,
ITGB5, ITGB6, ITM2B, ITPR1, JAG1, JAG2, JAK2, JMJD6, JUN, JUNB, KAT5, KCNE1, KCNE2, KDR, KHSRP, KIF23, KLK1, KLK14, KLK3, KLK5, KLK6, KLK8, KLKB1, KMT2A, KRT18,
KRT8, L1CAM, LACRT, LAMA3, LAT, LCP1, LDLR, LEPR, LGALS3, LGMN, LIPG, LMNA, LNPEP, LONP2, LPL, LRP1, LRP8, LYN, LYPD3, MAGI1, MAL, MALT1, MAN1B1, MAOA, MAOB,
MAP1LC3A, MAP2K4, MAP3K1, MAP3K14, MAPK14, MAPK3, MAPK8, MAPK8IP1, MAPT, MARCKS, MASP1, MASP2, MATR3, MAVS, MBP, MBTPS2, MCL1, MCM2, MCOLN1, MDM4, MEP1B, MEPE, MERTK, MET, MID1,
MIR122, MIR133A1, MIR142, MIR151A, MIR18A, MIR671, MITF, MLANA, MME, MMP1, MMP11, MMP12, MMP13, MMP14, MMP15, MMP16, MMP19, MMP2, MMP25, MMP26, MMP3, MMP7, MMP9, MPO, MRE11,
MSTN, MT-CYB, MT-TL1, MUC1, MUC16, MUC2, MUC4, MUC5AC, MUS81, MYD88, MYH9, MYOC, MYT1, NAAA, NAIP, NBN, NCAM1, NCSTN, NDRG1, NDUFA9, NECTIN1, NEDD8, NEO1, NETO2, NEWENTRY,
NFKB1, NFU1, NGFR, NHERF1, NID1, NID2, NKX3-1, NLRP3, NME1, NME2, NOTCH1, NOTCH2, NPM1, NPPA, NPPB, NR1I2, NR2C2, NRG1, NSUN2, NUCB1, NUCB2, NUCLEOLIN, NUDT5, NUP62, OGG1,
OGT, OMA1, OPA1, OSBPL9, OTUB1, P2RX7, PABPC1, PABPN1, PABPN1L, PAFAH1B1, PAK2, PAPPA, PARK7, PARL, PARP1, PAWR, PCBP2, PCDH12, PCF11, PCNT, PCOLCE, PCOLCE2, PCSK1, PCSK5, PCSK7,
PCSK9, PDGFA, PDIA3, PDZD2, PECAM1, PF4, PGAM5, PGF, PGR, PIAS1, PIK3CA, PIK3CG, PIN1, PINK1, PITPNM1, PKD1, PKP4, PLAT, PLAU, PLAUR, PLCB1, PLCD1, PLD1, PLD2, PLG,
PLK1, PLTP, PLXNB1, PLXNB2, PMEL, PNKD, POLB, POLR2A, POLR2B, POP1, PPARG, PPBP, PPP1R15A, PPP3CA, PRKCA, PRKCD, PRKCE, PRKCH, PRKDC, PRKG1, PRKN, PRKRA, PRL, PRLR, PRNP,
PROC, PROS1, PRSS1, PRSS3, PRTN3, PRUNE2, PSCA, PSD, PSEN1, PSEN2, PSENEN, PSIP1, PTBP1, PTGES3, PTGS2, PTH, PTH1R, PTK2, PTK2B, PTK7, PTPA, PTPN1, PTPN11, PTPN2, PTPN6,
PTPRF, PTPRZ1, QSOX1, RAB11FIP3, RAB11FIP4, RAB21, RAB9A, RAC1, RACGAP1, RAD21, RAD50, RAD51, RAF1, RAG1, RAG2, RALBP1, RASA1, RB1, RBMX, RBPJ, RBX1, RECK, RECQL5, RELA, RELB,
RET, RHBDL2, RHOA, RIGI, RIPK1, RIPK2, RIPK3, RMRP, RNASE1, ROCK1, ROCK2, RPE65, RPP40, RPS6KA1, RSAD2, SAA1, SAFB, SAMHD1, SATB1, SCAP, SCN2B, SCNN1A, SCNN1B, SCNN1G, SCRIB,
SDC1, SDC4, SELP, SELPLG, SEMA3C, SEMG1, SEMG2, SERPINA6, SERPINB1, SERPINB2, SERPINE1, SERPINF2, SERPING1, SET, SETMAR, SETX, SFTPD, SGPP1, SHBG, SIGLEC8, SLC18A2, SLC1A2, SLC31A1, SLC6A3, SLC8A3,
SLIT2, SLX4, SMC1A, SMG6, SMN1, SMPD1, SNAP25, SND1, SNRNP70, SNX33, SOD1, SORL1, SPHK2, SPINK6, SPINT1, SPN, SPP1, SPPL2A, SPPL2B, SPTAN1, SQSTM1, SRC, SREBF1, SREBF2, SSRP1,
ST14, STAG2, STAR, STAT3, STIM1, STK3, STK36, STK39, STK4, STX1A, TAB2, TARBP2, TARDBP, TASP1, TCEA1, TCEA2, TDG, TDP1, TDP2, TEK, TERT, TFAP2A, TFPI, TFRC, TGFB1,
TGFB2, TICAM1, TIE1, TIMP1, TLN1, TLR3, TLR8, TLR9, TMED10, TMPRSS11D, TMPRSS2, TMPRSS3, TMPRSS4, TMPRSS6, TNF, TNFAIP3, TNFRSF10A, TNFRSF1A, TNFRSF1B, TNFSF10, TNFSF12, TNPO3, TNS2, TOP1, TOP2A,
TOP2B, TP53, TPSAB1, TRAF6, TREM1, TRIB3, TRPM2, TSHR, TUT1, TYSND1, U2AF2, UBE4B, UBQLN1, UCHL1, UCN2, UCP2, UMOD, UNC93B1, USP8, VCAN, VCP, VEGFA, VEGFD, VIM, VTN,
VWF, WNT5A, WRN, WT1, XBP1, XIAP, XRCC5, XRCC6, XRN2, YWHAE, YY1, ZMPSTE24
